Organism: Pseudomonas aeruginosa PAO1
Source: Gene Ontology annotations
Aspect: molecular function
Evidence codes: IBA biological aspect of ancestor; IDA direct assay; IEA electronic annotation

Genes annotated directly (4):
- recQ (ATP-dependent DNA helicase RecQ): enables, IBA
- ruvA: enables, IEA; IBA
- recG (ATP-dependent DNA helicase RecG): enables, IDA PMID:22621928
- ruvB: enables, IEA; IBA

GO term: four-way junction helicase activity
Unwinding a DNA helix of DNA containing four-way junctions, including Holliday junctions, driven by ATP hydrolysis.
Identifier: GO:0009378
Synonyms: ATP-dependent four-way junction DNA helicase activity; ATP-dependent four-way junction helicase activity
Parent terms: is a DNA helicase activity
